long-chain fatty acid import into cell
Macaca mulatta, Gene Ontology annotations

The directed movement of a long-chain fatty acid from outside of a cell into a cell. This may occur via transport across the plasma membrane or via endocytosis. A long-chain fatty acid has an aliphatic tail containing 13 to 22 carbons.

Identifier: GO:0044539
Synonyms: long-chain fatty acid uptake
Parent terms: is a long-chain fatty acid transport; is a import into cell; is a lipid import into cell
Child terms with annotated genes: long-chain fatty acid import across plasma membrane (3)
Aspect: biological process
Evidence codes: IBA biological aspect of ancestor; IEA electronic annotation

Genes annotated directly (8):
- CD36 (CD36 molecule): involved in, IBA; IEA
- RPS6KB1 (ribosomal protein S6 kinase B1): involved in, IEA
- ACSL1 (acyl-CoA synthetase long chain family member 1): involved in, IEA
- SLC27A1 (solute carrier family 27 member 1): involved in, IEA; IBA
- SLC27A2 (solute carrier family 27 member 2): involved in, IBA
- SLC27A4 (solute carrier family 27 member 4): involved in, IEA; IBA
- SLC27A5 (solute carrier family 27 member 5): involved in, IBA
- SLC27A6 (solute carrier family 27 member 6): involved in, IBA

Further genes annotated to more specific terms (1):
SLC2A1
